Zinc finger, DHHC-type, palmitoyltransferase
Homo sapiens, Harmonizome dataset InterPro Predicted Protein Domain Annotations

Link: https://www.ebi.ac.uk/interpro/entry/IPR001594
Set type: protein domain
Association: protein-protein domain associations by sequence similarity to domain signatures
Measurement: association by computational motif search

Genes (26):
- ZDHHC24 (zDHHC palmitoyltransferase 24)
- ZDHHC11 (zDHHC palmitoyltransferase 11)
- ZDHHC12 (zDHHC palmitoyltransferase 12)
- ZDHHC14 (zDHHC palmitoyltransferase 14)
- KMT2C (lysine methyltransferase 2C)
- ZDHHC16 (zDHHC palmitoyltransferase 16)
- ZDHHC1 (zDHHC palmitoyltransferase 1)
- ZDHHC15 (zDHHC palmitoyltransferase 15)
- ZDHHC11B (zDHHC palmitoyltransferase 11B (putative))
- ZDHHC6 (zDHHC palmitoyltransferase 6)
- ZDHHC22 (zDHHC palmitoyltransferase 22)
- ZDHHC8 (zDHHC palmitoyltransferase 8)
- ZDHHC20 (zDHHC palmitoyltransferase 20)
- ZDHHC9 (zDHHC palmitoyltransferase 9)
- ZDHHC7 (zDHHC palmitoyltransferase 7)
- ZDHHC3 (zDHHC palmitoyltransferase 3)
- ZDHHC2 (zDHHC palmitoyltransferase 2)
- ZDHHC13 (zDHHC palmitoyltransferase 13)
- ZDHHC21 (zDHHC palmitoyltransferase 21)
- ZDHHC5 (zDHHC palmitoyltransferase 5)
- ZCCHC4 (zinc finger CCHC-type containing 4)
- ZDHHC23 (zDHHC palmitoyltransferase 23)
- ZDHHC4 (zDHHC palmitoyltransferase 4)
- ZDHHC18 (zDHHC palmitoyltransferase 18)
- ZDHHC19 (zDHHC palmitoyltransferase 19)
- ZDHHC17 (zDHHC palmitoyltransferase 17)
